Organism: Danio rerio
Source: Gene Ontology annotations
Aspect: biological process
Evidence codes: IBA biological aspect of ancestor; IMP mutant phenotype

Genes annotated directly (2):
- ace2 (angiotensin converting enzyme 2): acts upstream of or within, IMP PMID:40813900
- st6galnac1.1 (ST6 (alpha-N-acetyl-neuraminyl-2,3-beta-galactosyl-1,3)-N-acetylgalactosaminide alpha-2,6-sialyltransferase 1, tandem duplicate 1): involved in, IBA

GO term: host-mediated modulation of intestinal microbiota composition
The biological process involved in maintaining the steady-state number of cells within a population of free-living cells such as the bacteria in the gut.
Identifier: GO:0048874
Synonyms: host-mediated regulation of intestinal microbiota composition
Parent terms: is a homeostasis of number of cells; is a host-mediated perturbation of symbiont process
